Organism: Homo sapiens
Source: Enrichr library DisGeNET
Set type: genes associated with a disease
Resource: https://www.disgenet.org

Genes (215):
INVS, IL4, ALMS1, TINF2, COL1A1, RAG1, KRT85, SLITRK1, DSC2, BCL2, CACNB4, HLCS, SRD5A2, APCDD1, PIK3R1, IL13, IL2RG, HLA-DRB1, SOAT1, CYP3A4, TRPV3, CYP3A5, KRT83, CERS3, NOS3,
FOXP3, DSG3, CYP3A43, DSC3, SMARCA2, RNU4ATAC, HR, ALX4, COL7A1, RECQL4, AGA, SLITRK5, MX1, PTPN22, WNT10A, HTRA1, EDA2R, SOD1, KRT14, RPL21, NIPAL4, GSDMA, NR3C2, PLEC, ATR,
MBTPS2, LPAR6, PGR, RAG2, GNA11, IL7, KDSR, FAS, ANTXR1, PEX7, JUP, NF1, ABHD5, CDSN, APELA, FLG, GZMB, PLK3, IFNG, DGAT1, NFKB2, COL3A1, SHMT1, RBM28, PNPLA1,
MT-CO2, MED25, ECM1, KRT81, NFE2L2, IL2RA, MPZ, UBR1, CRH, CLEC16A, DKK1, AHSG, IL7R, RMRP, NRAS, CYP27B1, MCRS1, POLD1, LDLR, LIG4, TARDBP, VDR, ITGB6, NUDT15, DSG4,
DKC1, WNT10B, TERT, ABCC2, MPZL2, GJA1, HFE, TTC7A, GJB3, GJB6, MCHR2, TP63, MCCC2, PKP1, PSIP1, CYP19A1, PRKACA, EDARADD, AIRE, ABCA12, EDAR, AREG, PARN, TNF, BCL11B,
BTD, TRAF1, ZFP36, DCAF17, CAMP, ALOX12B, IL1B, MTHFR, EPS8L3, ERBB2, IL1A, LMNA, ALOXE3, IL2, ZDHHC13, IKBKG, PORCN, TERC, TGM1, KLK3, CD28, SRD5A1, RIN2, SOX18, CLDN1,
ADA, AR, FASLG, CLRN1, TNFRSF1B, UROS, SCD, FOXN1, ACAT1, PRL, KRT86, KRAS, TRBV20OR9-2, BCS1L, UROD, LMLN, AFG2A, CHD7, SLC3A2, FGFR1, ATN1, SLC39A4, DSP, BIRC5, BRD4,
HLA-DQB1, PARP1, ARHGAP31, EGFR, GJB2, ZMPSTE24, SNRPE, TGFB1, PTGS2, MPZL3, IGFALS, LIPH, KRT74, HRAS, ACVR1, CTBP1, OFD1, CTLA4, GJB4, SASH1, MIR22, HLA-DRA, TNFRSF10A, CASR, ICAM1,
GRB10, APOC1, EBP, IL1RN, TYMS, NECTIN1, IL10, TLR1, FAM111B, MFN2, NOTCH4, ICOSLG, DCLRE1C, DPP8, SUPV3L1

Gene set: Alopecia
